# Chromosome X

Organism: Homo sapiens
Source: miEAA, miRBase Chromosomes mature

microRNAs (176):
hsa-miR-514a-3p, hsa-miR-424-3p, hsa-miR-548i, hsa-miR-361-3p, hsa-miR-374c-3p, hsa-miR-3202, hsa-miR-509-3-5p, hsa-miR-651-3p, hsa-miR-6857-3p, hsa-miR-188-5p, hsa-miR-3672, hsa-miR-664b-3p, hsa-miR-92a-3p, hsa-miR-424-5p, hsa-miR-363-3p, hsa-miR-767-5p, hsa-miR-548am-3p, hsa-miR-888-5p, hsa-miR-223-5p, hsa-miR-6894-3p, hsa-miR-19b-3p, hsa-miR-4330, hsa-miR-221-5p, hsa-miR-23c, hsa-miR-934,
hsa-miR-6857-5p, hsa-miR-6134, hsa-miR-532-3p, hsa-miR-1587, hsa-miR-20b-3p, hsa-miR-509-3p, hsa-miR-2114-5p, hsa-miR-664b-5p, hsa-miR-1911-3p, hsa-miR-6858-5p, hsa-miR-3690, hsa-miR-767-3p, hsa-miR-1912-5p, hsa-miR-545-5p, hsa-miR-509-5p, hsa-miR-513b-5p, hsa-miR-421, hsa-miR-374b-5p, hsa-miR-20b-5p, hsa-miR-505-5p, hsa-miR-548m, hsa-miR-545-3p, hsa-miR-3937, hsa-miR-222-3p, hsa-miR-1277-3p,
hsa-miR-362-5p, hsa-miR-548f-3p, hsa-miR-4767, hsa-miR-188-3p, hsa-miR-500a-5p, hsa-miR-1468-3p, hsa-miR-506-3p, hsa-miR-4769-5p, hsa-let-7f-5p, hsa-miR-506-5p, hsa-miR-452-3p, hsa-miR-105-3p, hsa-miR-98-5p, hsa-miR-652-3p, hsa-miR-892c-5p, hsa-miR-224-5p, hsa-let-7f-2-3p, hsa-miR-500b-5p, hsa-miR-4770, hsa-miR-500a-3p, hsa-miR-891a-5p, hsa-miR-6858-3p, hsa-miR-2114-3p, hsa-miR-4768-3p, hsa-miR-4666b,
hsa-miR-363-5p, hsa-miR-676-3p, hsa-miR-4329, hsa-miR-892c-3p, hsa-miR-452-5p, hsa-miR-542-5p, hsa-miR-374a-5p, hsa-miR-548ax, hsa-miR-450a-5p, hsa-miR-19b-2-5p, hsa-miR-504-5p, hsa-miR-6086, hsa-miR-501-5p, hsa-miR-891b, hsa-miR-448, hsa-miR-500b-3p, hsa-miR-1277-5p, hsa-miR-374a-3p, hsa-miR-4536-3p, hsa-miR-6894-5p, hsa-miR-542-3p, hsa-miR-891a-3p, hsa-miR-514b-5p, hsa-miR-548aj-5p, hsa-miR-221-3p,
hsa-miR-106a-3p, hsa-miR-514b-3p, hsa-miR-651-5p, hsa-miR-450a-1-3p, hsa-miR-106a-5p, hsa-miR-513c-3p, hsa-miR-660-3p, hsa-miR-766-3p, hsa-miR-374b-3p, hsa-miR-660-5p, hsa-miR-361-5p, hsa-miR-222-5p, hsa-miR-503-3p, hsa-miR-892b, hsa-miR-513a-5p, hsa-miR-320d, hsa-miR-502-3p, hsa-miR-766-5p, hsa-miR-1468-5p, hsa-miR-501-3p, hsa-miR-548an, hsa-miR-890, hsa-miR-718, hsa-miR-4328, hsa-miR-8088,
hsa-miR-888-3p, hsa-miR-1264, hsa-miR-502-5p, hsa-miR-374c-5p, hsa-miR-92a-2-5p, hsa-miR-548am-5p, hsa-miR-1321, hsa-miR-514a-5p, hsa-miR-18b-5p, hsa-miR-3978, hsa-miR-548aj-3p, hsa-miR-510-5p, hsa-miR-676-5p, hsa-miR-652-5p, hsa-miR-384, hsa-miR-12129, hsa-miR-362-3p, hsa-miR-4536-5p, hsa-miR-4769-3p, hsa-miR-105-5p, hsa-miR-4768-5p, hsa-miR-450a-2-3p, hsa-miR-513b-3p, hsa-miR-223-3p, hsa-miR-224-3p,
hsa-miR-505-3p, hsa-miR-6895-5p, hsa-miR-450b-5p, hsa-miR-764, hsa-miR-892a, hsa-miR-450b-3p, hsa-miR-6895-3p, hsa-miR-507, hsa-miR-1298-5p, hsa-miR-3915, hsa-miR-18b-3p, hsa-miR-1298-3p, hsa-miR-98-3p, hsa-miR-508-5p, hsa-miR-508-3p, hsa-miR-325, hsa-miR-1911-5p, hsa-miR-532-5p, hsa-miR-1912-3p, hsa-miR-504-3p, hsa-miR-503-5p, hsa-miR-513a-3p, hsa-miR-6089, hsa-miR-513c-5p, hsa-miR-1184,
hsa-miR-510-3p
